Organism: Homo sapiens
Source: GTRD 20.06 (part 3 of 5)
Method: at least one ChIP-seq meta-cluster of the factor in the promoter, -1000 to +100 bp from the transcription start site

Bound genes, continued:
NMT1, TMEM266-AS1, AP2S1, ZNF383, ABCA15P, ENSG00000262810, CTDSPL, AC016027.1, AL365295.1, RNF123, AC114488.3, ENSG00000266441, RNF34, TOB2, ENSG00000259799, LRRC8A, KDM5A, MAL2, HERPUD1, ZSCAN22, QSER1, MDC1, GABARAPL2, ELMOD2, ZNF155,
ENSG00000266904, MIR4493, GLG1, OR5M2P, ENSG00000236021, LOC105376219, AZI2, AC009509.2, ENSG00000271855, SLC25A25, TERF1, LINC01315, C2orf92, FAS, KTI12, IARS1, OXCT1, IRGQ, COQ8A, MNDA, DNAAF9, RPGRIP1, RSPH1, GUSBP2, RPL31P28,
LINC02353, BDNF-AS, DDB2, MANBAL, AL360268.1, TRIP12, ENSG00000267582, ACAD11, L3MBTL4, LINC01605, ALG1, PXDN, ABCC3, NEURL1-AS1, ATG4A, SIL1, TDH-AS1, TAB2, NDUFB3, LOC124906712, MT-ND5, ENSG00000261202, SRF, MS4A1, TMEM220,
ADAR, ATXN7L3-AS1, ENSG00000251301, LINC00861, ENSG00000258677, TXNDC11, SAP130, CD58, AL096869.3, INTS6, CNGA4, ENSG00000279884, FOSB, SMIM19, ENSG00000280367, SNORD60, TCTN3, TRAF5, CCNE2, ENSG00000251161, FAM114A1, AC006026.3, ENSG00000276208, ATP6V1D, ARF6,
VPS36, COX6A1, TMCC1, MIGA2, CCL24, ENSG00000276784, ING5, ADAP2, AL358790.1, FAM204A, SLC2A6, STX16-NPEPL1, STAT6, PMAIP1, GRK5, NFYB, TAF7, DDN-AS1, SHE, OLAH, AC018450.1, ENSG00000231188, TECPR2, TMPO, LINC02381,
PPM1M, EDDM3B, PITPNA, DNAJC10, LOC101927259, AL732292.2, TMEM52, NELL2, RP9P, LIPT2, PIP5K1A, RPL23AP7, LARP1, ENSG00000230021, MCMDC2, TOMM34, SLC25A3, HNRNPH2, NUDC, ZC2HC1A, SH3BGRL3, ESPNL, SLC6A15, IZUMO4, ULK2,
RNF181, ENSG00000266891, LINC02325, ATP2C1, UQCRC1, WDR48, LETMD1, MED15P9, CHMP4B, URM1, NAA50P2, AC145285.3, CD244, USP2-AS1, PIK3R1, EGR3, LIPE, PUDP, ENSG00000226386, ENSG00000267278, CPOX, LOC124905013, LOC124900893, ME2, TADA2B,
ACVR1B, CDC5L, CLN3, MELK, GLUD1, OSBPL10, SLC25A10, ZCCHC9, POR, TMEM253, CR1L, GMPPB, LEPROT, ANKRD36, ACP2, PDE7B, CD200R1, EEF1D, ELL3, LINC01132, TSR1, ZNF587, CASP8, SEC61A1, ENSG00000239985,
TEX10, HSD17B12, SFXN1, BARD1, CD86, RMRP, LINC01816, YIPF2, BDP1, PIK3IP1, MIR4757, FAM187B2P, ENSG00000236153, BMP8B, ZNF615, YBX1P7, ANKRD49, LMF1, LINC01679, LOC105372295, NDRG3, ZNF160, ARHGAP42, ENSG00000225806, SLC38A6,
CCND1, RC3H2, AREL1, SNX18, RSPH14, UBE2D1, ENSG00000258018, DOP1A, CUL5, POU2F1, ATP5F1E, PRMT5-DT, KCTD20, ENSG00000239523, ENSG00000142539, NTPCR, PGD, STARD9, VPS9D1-AS1, ZNF345, GEMIN6, PSMG3-AS1, DPY19L2P2, MIR378D2HG, GNG7,
ENTREP1, PPM1L, DCAF17, ENSG00000230465, NAPRT, SNAPC4, ENSG00000283663, KRT8P12, EBI3, KRAS, ENSG00000236318, TFDP1, ENSG00000233396, BRCC3, ENSG00000255145, WASL, SAR1B, GPBP1L1, LRFN4, WRAP53, FUNDC1, NAPEPLD, CIPC, ENSG00000239899, SSH1,
MBNL2, MIR2113HG, PRKCG, SGPP1, GUSBP11, STT3A, TMEM11-DT, BID, ENSG00000237004, MIR4727, GCNT2, ENSG00000254140, PPP1R35, SIPA1L2, SNHG10, GALNT18, ENSG00000260186, TXLNA, MAP2K3, KIZ, SCRT1, ZNF721, TPX2, FBXL3, RALGAPB,
LRRC45, RAB4B, EML3, FRG1, TROAP, AC245014.3, ARPC5L, HSPE1, NES, ENSG00000176222, ENSG00000280319, LTAP1, ZNF395, RSRP1, PBX2, CIITA, ZNF384, OTUD7B, ENSG00000277511, ATP1A3, HNRNPA3P9, KLHDC9, G6PC3, ITPR2, AGPAT5,
ZBED3-AS1, PARAIL, RASGRP4, MYO3B-AS1, AC005753.1, MAPKAPK3, MRPS28, LINC00652, STXBP5L, ORMDL3, CTNNA1, CHD7, SOS1, ENSG00000273432, WWC1, ZDHHC8, ENSG00000227543, KPNB1, CTNNA3, PRSS56, CYB5A, MIR23A, MT-TR, PIP5K1C, CINP,
SPC25, BMAL1, DLK2, ACAT2, TIPIN, AF230666.1, SMKR1, TMEM43, ZNF738, AL137060.3, CCHCR1, NFATC3, MIR638, ARL10, ENSG00000256632, LUC7L2, SYAP1, ITPR3, SRRM1, SLC13A4, LMNB1, SREK1IP1, FUT4, FBXO41, AC026191.1,
CHDH, CA5B, SNX6, KCNC4-DT, SRSF7, AC002101.1, KXD1, EXOSC10, LIMD1, CACNA1A, BZW1, CILP, SH3GLB1, H4C11, ENSG00000231154, CDCA8, UBL7, IRF8, MATCAP1, TTC3, CLTC, CT70, STIMATE-MUSTN1, XAB2, RNA5SP243,
AP4S1, CEP164, LAP3, AL645939.4, WFDC5, FADS2, MSH6, SPAG9, METTL9, EZH2, ENSG00000261727, AC015813.1, MIR22HG, PPP1R3D, LOC105371773, SNAI3, FANCB, ANKAR, TRMT61A, AL031665.2, DCTN4, PROB1, B3GNT3, ZNRF2, ZNF212,
SNHG32, RASAL2, LOC102723701, SOCS2-AS1, FBXO15, ISG20L2, IFI16, GRIK4, RN7SL698P, RCOR1, ABCG1, MS4A6A, CTPS2, MAK16, ATP6V1G1, ENSG00000259784, PYURF, PARP14, ILKAP, NELFCD, Vault-3, HILPDA, TBC1D19, IFNGR2, ENSG00000230385,
DRD3, PFKL, AKT1S1, KLF2, PLPP1, CALCOCO1, TRAJ50, SEC23A, PKIB, BRD9, ENSG00000260285, PSD, TAF1, RN7SKP92, CNIH2, LINC01920, ENSG00000272476, TFCP2, EOLA2-DT, PCLAF, ACADSB, MOB3A, LRIG2, RNU6-927P, LRRC63,
ENSG00000226419, SAV1, TNNI2, TM2D2, STIL, LOC124900352, RNF167, HEY1, PDE7A, TMT1A, TRIO, UBR7, RHBDL3, CAPN12, ZNF525, ROMO1, ZFPL1, DAB2IP, PGM1, H3C6, RPS25, SNX3, RPL4, RBM23, TRIT1,
ADGRA2, HECTD3, MMP11, ETFB, VBP1, WHRN, RARA, ROR1-AS1, AC103691.2, IFRD2, CCDC191, TMEM254, RPS7, TXNDC15, PRDM1, APC2, CIZ1, LMAN2L, ARFRP1, MTHFSD, MARK4, EMC2, MCUR1, ENSG00000256646, MAP4K5,
ENSG00000236200, TEFM, SNHG11, GGA3, SYNRG, ENSG00000216906, LRRC75B, AC010335.1, HPS6, AL513211.1, TRGV5, RNF111, MYL12A, PPARD, KIF23, PLRG1, FBXL12, POLB, TG, ENSG00000261832, VPS54, SBNO2, RNF227, NCAPD3, SNORD26,
MRPL44, DNAJC7, AL121829.2, AC131971.1, GALE, HROB, TMEM209, CFAP99, COMMD6, TATDN2, STARD10, AC117473.1, MAP4K3-DT, SYT5, NPEPPSP1, OXR1, IPO9-AS1, ENSG00000274627, RSPRY1, CSNK1G1, ENSG00000252719, NLE1, ENSG00000200488, HSPE1-MOB4, RNU6-395P,
ASB7, LINC02572, CASTOR1, TINF2, PCNX4, MYOZ3, A1BG-AS1, RIT1, LINC01342, RNU5E-4P, TMX3, RNF213, LOC124901051, ENSG00000233937, SRM, SLC25A30, PGBD1, AC027031.2, PDZD2, UBE2L3, AP001107.3, FZD9, ENSG00000258376, OGG1, SPMIP4,
ZFAND2A, XPNPEP1, ATP5F1D, DUS4L, LPCAT3, ATF6, PSMA3-AS1, PFKFB3, ENPP2, SH3KBP1, IKZF2, CABYR, EPC2, CCDC57, HDGFL3, MOAP1, SLC30A6, MIR1207, ENSG00000236255, GNA15-DT, TUBGCP6, HR, NCKIPSD, GAS5, CDC42SE1,
TOR2A, GTPBP6, RHOC, STK32C, ENSG00000264920, SERINC3, LINC01275, HENMT1, MIEN1, ENSG00000266969, ATG3, LOC105375992, CDC16, ENSG00000264538, RAB5IF, AP005131.2, ENSG00000255760, USP3, AC130650.1, MIR5091, SNORD15A, BCOR, SACM1L, SYTL3, B3GNT2,
RSPH1-DT, PIGG, DDAH2, ENSG00000275254, ATP2B4, CRLF1, KIAA0753, H2AC25, REEP5, ENSG00000259003, CLPP, TMEM63B, WIPI2, DPYD, TTI1, HDAC4-AS1, MARCHF3, NLRC3, NR2F6, MED17, CWC25, FHOD1, KAT5, ENSG00000256742, ENSG00000253582,
SCD, ENSG00000249738, CCNL2, ARL4D, ENSG00000257921, ST8SIA4, LRRC61, AC008572.1, RRBP1, ERCC1, UHRF2, ENSG00000241907, ENSG00000260430, KRABD5, CCDC187, AC026347.1, ZC3H6, ENSG00000251844, ELP4, HIRIP3, MEIS2, MRPS9, MARK2P5, EIF1, TRIP10,
ASCL1, NOP58, SELENOM, AK3, SMAD1, PSMB3, ENSG00000230641, PHF19, OXNAD1, GBP4, DDX59-AS1, ASPHD2, RBAK, ANKRD19P, PCBP1, U2AF1L4, ENSG00000258704, NBPF19, BNIP3P23, ZNF407-AS1, ADPRS, FCSK, GPS1, SPATA24, ESAM,
KIFC1, PGS1, H2BC8, RINL, TMEM38A, RN7SL132P, ENSG00000226233, SLC41A3-AS1, ZNF3, RAB3IL1, ENSG00000245958, CYP4Z1, LINC01919, NQO2-AS1, SLC25A46, IFT74-AS1, GTF3A, IDE, AP2A1, TMPO-AS1, RN7SL610P, RNF170, RBM27-POU4F3, ARMH3, ENSG00000283143,
POLDIP2, ENSG00000230084, MTND4LP11, ABCB11, AAGAB, MCEE, LDLR, CCT2, AP001107.5, EYA4, ZNF691, RPS4XP18, MROH1, ASPM, PDXDC1, ARL8B, ENSG00000213204, U2AF2, HINT2, EFNA3, FHIT, ENSG00000268858, ENSG00000218018, JMJD6, EVA1A-AS,
KHDRBS1, ENSG00000236869, ALKBH5, SUMO2, ABTB2, DCUN1D4, NHLH1, ABHD13, KIAA0825, PPAN-P2RY11, DAAM1, RGS2, OSER1-DT, PCGF6, BAK1, MRPS12, ARCN1, ABHD17A, PWP1, AL136146.2, LINC03021, AC100835.1, ZDHHC3, KMT2B, ENSG00000228956,
INPPL1, PSMB9, SMIM15, TSC2, ENSG00000250330, PPIA, H3C4, C12orf42, IPO5, LRRC8B, TRAF3, AC120024.1, C4orf33, AGAP1, CEP120, HLA-L, MSC, XYLB, RTN4IP1, AGPAT3, PITPNM3, MOB3C, MYLK, DTX3L, SNX5,
VPS13C, SKIC2, AKAP2, RPS3AP18, ENSG00000272081, LINC02028, COL21A1, TMEM234, NDUFV2-AS1, ENSG00000235790, PLPP4, SLC3A1, LOC124904478, TRIP13, RRM1, AQP7, HNRNPDL, ENSG00000215158, SCIRT, SNORA8, PLCG1-AS1, ARHGEF2, ZNF354A, CHI3L2, RNA5SP144,
APEX1, NEUROG2-AS1, TSPAN19, ZNF264, MED12, GIN1, PRKD3, COX4I1, HPF1, GLIPR1L2, HNRNPLL, ITGB6, MRM2, MIR6509, PRDM4, ENSG00000267325, ANO9, ADGRL1-AS1, DNAAF8, GALNT12, RBM34, ERP29, CEP83, CLIC4, RNVU1-28,
LINC01485, SMIM14, PIGN, PBDC1, LOH12CR2, B3GALNT2, ZNF646, TSPAN12, SNX10, FZD6, LIMK1, DMKN, AL132857.1, MAX, ZNF430, CCDC9B, RNF5, ENSG00000167774, ETV5, LRBA, RAB3IP, MRPL22, TACSTD2, UXT-AS1, TTC1,
ZNF426-DT, DIDO1, RPL21P2, ANAPC15, TMEM37, PEX11B, DAND5, DECR1, CENPK, ENSG00000198211, MAP3K3, RALGDS, TMEM248, TSNAXIP1, RHOT2, ZNF254, PIK3CD, ZNF717, DYNLT2, AC090360.1, ZNF215, PTER, ZMIZ1-AS1, SMYD4, CDC37,
SLC35A5, CEP72, ELP6, ACAD9, BOD1, SLF2, AC104506.1, TCEANC, ENSG00000273179, AL031716.1, ERC1, SAMD3, ENSG00000260608, CYP1B1-AS1, NLN, RHEBL1, ZNF570, HERPUD2, MAST4, ENSG00000274922, DGCR8, USP2, TRADD, PLAAT5, RWDD2A,
MIR6738, SIVA1, ENSG00000259347, DDX19A, CUL2, CD74, RAB40B, CGGBP1, ENSG00000215447, STOX2, AC242426.3, SUPT4H1, PAIP2, ZNF10, ENSG00000259775, CDC26, ENSG00000230866, ENSG00000226859, TMEM67, DYNLL2-DT, ENSG00000215483, GK2, N4BP1, LOC105371734, ENSG00000197536,
MRFAP1L1, C19orf25, AP000347.2, TGFBR1, ORAI3, FAM13B, ENSG00000236930, BBS7-DT, CCNG1P1, DOCK5, STK36, AC139149.1, NDUFS8, C1orf35, NUP93, AC010198.1, MED22, UBQLN1-AS1, AKR7A2, UGDH, MBL2, DYNC2I1, LRRC43, CEP290, ENSG00000261067,
DLL1, LCMT2, HIGD1A, ENSG00000279048, LENG8-AS1, ZFP36, AK6, MAN2A2, NSG2, SNRNP70, ZNF226, DDX3P2, TDG, AMZ2, ENSG00000229201, STK17A, EIF4E, ENSG00000271918, KLK8, DCLK2, INIP, DRAM1, C7orf25, ATP5MC3, ERCC3,
ENSG00000229788, ATF4, HADHB, ZNG1E, HES1, FBXO8, CISD2, AC022509.4, ECH1, ZNF687, AC092279.1, ANKRD11-AS2, HCG18, MYCL, NCEH1, ACSL3, DLG1-AS1, FGF14-AS2, MAML3, NPRL3, TOLLIP-DT, POLR2K, SYNGR3, WASHC2C, ENSG00000279283,
ENSG00000248278, CDC37L1-DT, ENSG00000269303, SPR, CPLX2, ENSG00000267552, GIT2, DCAF11, C8orf33, SAFB2, HELQ, ENSG00000279368, ANKRD24, RCSD1, FOSL1, ENSG00000267280, IL23R, AL020997.2, SELENOH, CHMP2A, PMS1, ACKR2, LARS1, MOCS2-DT, ATF3,
KIF3B, SMPD4BP, ZNF736, GNAL, TMED3, USP28, TMCO1, CACNA1G, DEAF1, RNVU1-21, ANKRD33B, CDC7, RNF157-AS1, ENSG00000256128, NIBAN2, LINC01526, ENSG00000267598, PEDS1-UBE2V1, SYMPK, ZNF493, WDR74, MIR301B, PDK1, TRIB1, TACC2,
KLHL25, CCDC15, AFG2B, NTAN1, BORCS8, LKAAEAR1, DCN, RASSF4, AL590133.1, MTX2, SPPL3, SNHG5, MISP3, CREB5, AC017100.1, SARAF, CBX6, NIN, ENSG00000271361, CD27-AS1, ZNF394, MIMS1, SLC30A6-DT, PECR, NHSL1,
LILRA1, UBQLN4, VAV3, LINC01844, HOXB5, NNT, ENSG00000258168, NOL11, GFRA3, LHFPL4, ARHGAP9, HLA-DQA1, MRPS30, AC096536.2, DYNLT4, AL596451.1, GALNT1, RANBP3-DT, PARP3, IKZF4, NECTIN1, AL645941.1, RPS26, CD81, SNAI3-AS1,
LOC124903670, ACAN, ENSG00000237945, ENSG00000122043, CCDC112, RNASEH2B, HIPK2, QRSL1, ENSG00000249843, PNP, HLA-H, CD68, ENSG00000272663, GIMAP2, CHTOP, ENSG00000259467, MCL1, SLC35F6, BCL2, TRIM28, TP53BP1, BTBD1, CYB5D2, TIMM29, RTN4RL1-AS1,
KBTBD8, SOCS4, PIGC, SERPINB8, ENSG00000256861, ASB2, JAG1, G3BP1, IFT46, SDAD1, LRIG1, SP140L, RN7SL736P, WDFY4, BNIP2, MIR4439, GTF2F1, ASAP2, C1GALT1, OS9, CHEK2, C22orf39, C4orf54, PTPRB, HPS4,
GFPT1, RFXAP, ADPGK, DOK1, EML2, PAIP2B, CTDSP1, PPP1R8, MAT2B, AC092117.1, AC022784.6, MIR548AC, DENND10, ITCH, KIF23-AS1, ABCB4, STT3B, KIF4A, MIR5571, PROKR2, TMEM11, WNT10A, AC010487.3, ENSG00000260493, CHCHD5,
CRTC3, DLG5, TTF1, SLC25A20, ENSG00000273004, PRDX2, MAP3K9, ENSG00000261416, SHPRH, IL27RA, ENSG00000261029, GCC2-AS1, ENSG00000260093, PXN, COX17, CCDC175, OGFOD1, GPM6A, AC079174.1, TRIM26BP, AC007036.1, ATAT1, HNF1B, PIGO-AS1, CALR,
CAGE1, CACUL1, RDX, FAM174A-DT, PIP4P1, ZNF697, NFS1, ATF6-DT, LOC100128655, FMO5, SENP2, CENPC, RAB14, CACTIN, MAP3K7CL, PHF1, RPL34, ENSG00000277602, KCTD18, KRIT1, KPTN, CHD2, MT-TL2, SEC31A, HDAC10,
ZCCHC7, AL513321.2, CAMTA2, MYCBP, RMND1, AC015871.4, LINC03057, AC068724.1, USP19, CRTAP, FHIP1A-DT, RTEL1, UBC, ZSWIM4, SDCCAG8, HOXA1, RNU1-8P, OGA, LAIR1, SLC10A3, ENSG00000229289, LINC02980, CANT1, FAM199X, GFM2,
TESC, MIR4754, MAPK8IP3, SLC2A1-DT, ENSG00000279140, LOC100505942, PTPN13, KAT2B, NUP214, AL021368.2, MIR4505, GNAS, ENSG00000225205, MIR3936HG, VIRMA-DT, ENSG00000262420, VWA8, ENSG00000259115, RAB3C, MATN2, MGST3, ENSG00000224318, RIMS1, ACO1, PPIE,
TNFAIP2, AGTPBP1, LOC124901582, CCDC85C, IFNG, ZNF449, AC068473.5, AC013731.1, SNHG4, RPL6, TRAV25, CSNK2A3, ABCD4, CLBA1, PIERCE1, KEAP1, MAP2, MED14, CATSPERD, TRIB2, SCIMP, ARHGEF9, SDHAF1, AC026470.2, FMC1-LUC7L2,
OFD1, TASL, CHRM1-AS1, EIF2B3, ENSG00000237892, ECI1, LOC124902769, TNFRSF17, ENSG00000272721, LINC01465, H2AC17, NKAIN4, CSRNP1, ENSG00000253172, CTXN3, BLK, CD63-AS1, TRMT2A, LINC00339, CAVIN3, CCDC97, ZNF566, SAMD4A, TAF9, ST6GALNAC1,
IKZF1, CD300LF, WDR26, LINC02090, GINS4, EPHX2, TMEM9, MPZL3, AC007881.3, IRAK1BP1, AC009097.4, AIRIM, ENSG00000279865, FAAP20, ENSG00000247699, HIVEP2, MIR17HG, CNBD2, GBA2, AC084024.3, TEAD3, HLA-DMB, BLOC1S5-TXNDC5, BTNL9, AC053503.5,
CNOT11, MST1, PAX8-AS1, SLC38A12, TRAIP, ALOXE3, ENSG00000249572, D2HGDH, NUP62, OVOL1-AS1, AF129408.1, OGDHL, CYBRD1, PCDHGA11, LOC101927702, PMPCA, FASTKD5, AC090340.1, PAXBP1-AS1, MIER1, HSPD1, CEP68, AC007881.2, TFEC, DDHD2,
C12orf74, ZFP1, ANAPC16, GGCX, AP001972.4, FBXO3, ZKSCAN1, ATF7IP, SLC7A7, BCL2L15, ENSG00000237193, VAMP8, RNU5A-1, CDK4, CYTH4, FAH, ZCCHC24, HYOU1, PRAMEF31P, TMEM260, AC020659.2, ADORA1, MYEOV, TST, RAD54L,
JAML, FOXRED1, DNAJC16, PIGV, TUG1, SNX27, AP5S1, POM121C, ENSG00000272057, CEMP1, LINC02227, OVCA2, CETN3-AS1, DNAJC14, HTR3B, ENSG00000282993, CDK2, GLS, GABARAP, TTYH3, NSDHL, AC090559.2, SCARB2, DUSP1, PFN1,
EHBP1, SPEG, AC093512.1, IGLV3-9, FZD2, RNA5SP159, HSD17B1-AS1, CHAMP1, TM9SF2, MYPN, PYCR2, R3HCC1L, ENSG00000256950, OSR2, POLR2J4, TMPRSS3, PRDM16, SMARCA4, UGDH-AS1, AC007610.2, CYTH1, CHMP1A, HSP90B1, VCL, RN7SL854P,
ZNF37A, EZH1, AC004839.2, CCDC39-AS1, AARS2, MIR425, RAP1B, NT5DC1, AIMP2, LIN54, SPRYD7, ENSG00000217825, SHFL, USP5, LGALS3, YRDC, QSOX2, CCDC38, AKAP6, KCNH6, FJX1, ENSG00000265469, ATAD2, VGLL4, RHOXF1-AS1,
ARMC12, TAX1BP1, ENSG00000233860, AC073409.1, LRRN4, MPG, ENSG00000259080, LINC00305, ENSG00000188185, UCP2, ATMIN, FICD, TUBG1, CYBC1, AMPD3, TACO1, SPIDR, RIOX2, ENSG00000280406, GNPDA1, SOD2, AC009086.2, SLC3A2, ECE1-AS1, TMEM156,
PTBP1, DMXL1, HIF1AN, DHRS4-AS1, PIWIL1, CRADD, TRIM4, SMCO4, ENSG00000272459, BCL10, EIF3I, TRIM25, GPAT4, TJP2, MT-TW, ENSG00000273155, AL139099.4, PPP1R37, ENSG00000188223, TNFSF14, DTYMK, LINC00158, MIR34AHG, GGA1, LOC105376892,
SLC35A1, BMP2K, ATP2A1-AS1, SELENOS, PXMP2, ZRANB3, CCDC146, PDXP-DT, ENSG00000255790, TRIM34, RPL27, CEACAM19, ZNF511-PRAP1, SMARCAD1-DT, FLYWCH1, GEMIN2, AC008264.2, MFSD6L, AC015795.1, TMEM14C, NLRP4, ATP6V1B1-AS1, AL122017.1, DNAJB2, CCNA1,
CCPG1, NUP37, ENSG00000280326, ENSG00000225511, NKAPD1, IGHVII-28-1, LITAF, SDHD, MIR567, DNAJB5, RPP21, LINC01091, STK26, BAZ1B, NCKAP1, KLHL24, NSRP1, DOCK2, CENATAC, PXN-AS1, SLC16A1, SEPTIN7, PLIN2, WRNIP1, IMPDH2,
BANF1, ENSG00000237436, ZBTB21, CYP46A1, RBIS, MAF1, MPRIP, BBS2, ARPC1B, AL137802.2, P2RX5, AC012485.1, PPP2R5B, OSCP1, CCNC, METTL14, ATP6V0A2, NOL3, WFDC2, IGHV3-32, SRRM3, PCSK6, ZMYND11, GDF9, METTL26,
SEPTIN7P9, XPO6, ENSG00000244382, BNIP3P39, LINC01781, GNG4, RFNG, KIAA0319L, ENSG00000231584, SBDSP1, ATG4B, STYX, ENOPH1, ZSCAN23, ENSG00000234509, NFIX, APOL2, ZBTB17, DONSON, ENSG00000262583, TAF3, LINC02202, AP001046.1, MGAT1, UVRAG,
SLC37A2, AP003068.1, EID1, ZFAND3-DT, GLIDR, H3C10, CCDC170, LECT2, RALBP1, LINC01152, ENSG00000233730, APTR, ENSG00000258539, POLD1, HSD17B8, ENSG00000261242, PQBP1, RPL27A, ENSG00000235088, ENSG00000246323, P2RY6, EVI5L, RAB2B, PDHA1, SOCS2,
ATF2, RPP14, AGGF1P6, FILIP1L, SLC38A10, COPG1, FOS, MACC1-OT1, BTN2A2, ENSG00000260213, AC019131.1, LOC124900452, TATDN1P1, HLA-DQB1, RAB22A, AL135818.1, AP000692.2, SPAG16, ENSG00000232175, TES, TTPAL, RN7SKP123, HMGCL, EIF4H, ERLIN2,
ADAM19, CREB1, ENSG00000253669, RBM39, C17orf114, AP000944.1, AL136172.1, NECAB3, E4F1, OSER1, AL662844.4, ARL2, PSCA, LRRC3B, OR5L2, FEM1A, ENSG00000244513, PYM1, PDSS1, NEU1, SCYL2, ENSG00000257433, ZBBX, RBM47, RP9,
ENSG00000197943, NLRC4, TMEM132A, AP004609.3, LINC00466, CNN2, AC104695.4, LRRC28, TM4SF20, RBM18, TAF4B, CBLL1-AS1, UNC79, L3MBTL2, H1-0, TIMM8A, H4C2, CXADR, ENSG00000259424, RANBP9, LINC01345, WAPL-DT, MIR648, ERCC6L2-AS1, SSPN-AS1,
MEIS1, EOLA1, ETV1, PAK4, ACOX3, PARL, AC110285.6, RNU6-481P, ENSG00000254635, SRCAP-AS1, PCNX4-DT, ENSG00000272562, AKAP4, RICTOR, WNT1, JOSD1, FARSA, MRPS7, PRDX6, ENSG00000223745, ALAD, FAM110A, PARG, BCAT2, MED30,
CYB5R4, CASP1, TRMT44, UBAC2-AS1, TGIF1, CYP51A1-AS1, SORD, DAPK3, CDC34, FMC1, ABHD12, ABCA6, MIPEPP3, ARPC1A, TMEM59, SENP1, HNRNPM, LASP1, IGLV4-60, ENSG00000269243, MIR4537, IFT27, CLN8, TPBG, ARL14EP,
NCBP2, ENSG00000241146, ZNF687-AS1, FASTKD1, PLSCR3, EFHD2, PLEKHA2, LINC01864, GH1, ZNRF3, NUP50, PLAG1, ENSG00000267121, FLII, MDP1, PMEL, CCT3, C1orf159, TPP2, TMED7-TICAM2, HCLS1, HEATR1, ZNF318, TMEM198B, Metazoa_SRP,
PPME1, PPAT, TMEM164, TRMU, FIBP, CDC6, SPIN1, SNORD33, RB1-DT, ATP1A1-AS1, BICDL1, NHP2, UNG, PRR11, CNNM3, SLC39A13, MAEA, A2M, PNKD, PRDX5, RN7SL851P, SMG9, KCNJ14, GSK3B-DT, H2AC6,
LINC00869, CCNG2, TIGD4, RPL28, ANKRD44-AS1, LOC105372990, BLOC1S2, AHI1-DT, NFKBIA, GIPC2, CTNNB1, ENSG00000276528, RPS27, SP4, SPACA5, ATAD3A, ENSG00000279620, TMEM161B-DT, ZNHIT2, LOC100130357, AC022201.2, ANKRD65, KLHL27, ENSG00000226644, PALLD,
ADRM1, C1orf216, COA8, DAGLB, CDCA2, LDAH, MZB1, GCC1, NDST2, TCF3, CDH15, PIK3R6, MVD, ARPC3, BSG, FLOT1, PKP4, ENSG00000188002, DDX24, UBAP1, DSEL, NOC3L, ZNF304, EFCAB14, PXT1,
MICU1, AC034236.3, COTL1, SSNA1, ENSG00000241990, HIST1H3B, ZNF286B, ZBED1, SIRT7, PIDD1, PPP1R7, PHC3, VPS37A, ENSG00000232117, GSTK1, ZNF175, RND1, CFAP410, SNORD13, AP001160.3, ENSG00000246095, SRGN, CD300A, LAT, SMIM26,
ZNF624, STK3, ELOVL5, IKBIP, RPS20P9, PPFIBP2, PANK4, CD37, TFAP2A, TBC1D1, ANKS1A, KMT5B, DDX47, SGCA, TLDC2, LINC00662, AL162591.2, AC073389.1, LOC101927661, EHD1, CYFIP2, SLC17A9, RNH1, LSM12, GPR176-DT,
TBKBP1, SSR2, GORASP2, SPATA2, LINC01095, KRTAP5-AS1, CASTOR2, MINDY3, AL138831.2, CC2D1B, ARSK, HNRNPA1, PTP4A2, UBE2L6, TDH, COQ5, MED13L, YIPF5, OGDH, RNU7-1, CNIH3, KLF13, FAM221A, ARMH1, SVIL,
AP002478.2, ENSG00000180385, AC008443.4, PDPK1, TRNT1, CLPB, ZNF322, P3H2-AS1, MKLN1, MPHOSPH9, WIPI1, ETHE1, AL365436.2, MTOR, SARNP, RABEP1, TARS3, B4GAT1, FRAT2, MIR27A, FBXW5, DFFA, ENSG00000260537, NAPSA, ERICH6,
AC034102.3, MYL6B-AS1, RAB11FIP3, AC098934.4, RNA5SP42, CLDN6, U62631.1, MAHAC, NUDT15, BAG5, GLA, CDIP1, PRKCH, NIBAN3, ESCO1, ZNF417, POLE2, AL158152.2, PSMC2, PREB, IL6ST, C2CD3, MINCR, CDK5RAP2, AL034374.1,
MIR449C, RECQL4, RACK1, KDM1A, SNHG29, FAABTP, LINC01629, TMED4, NDUFAF5, BBC3, ANXA2R-AS1, KCNMB3, NAT16, MOCOS, NUDT22, ARHGEF12, NRP1, SEPTIN6, TYK2, THAP4, AGRN, ENSG00000271511, IL17B, RPF2, TUBGCP3,
DNAAF11, B3GLCT, FRG1-DT, RNF121, MTMR10, CALCRL, ASAH1, GLRX, PPM1J, FAM120B, ARHGAP28, DET1, BTN2A1, PDE4C, SLC25A51, ENSG00000179082, AC008750.5, PPP3R1, ENSG00000269026, ENSG00000254871, TPI1P2, VPS37B, RN7SL679P, CAPN8, ANP32E,
ALDH4A1, NAPG, SPSB3, PANK2, RMP24, ENSG00000260219, ENSG00000111780, TGFB3, PAFAH1B1, SINHCAF, AC133552.5, ZSWIM5, EEF1AKMT2, PDLIM1, RFT1, AC005779.2, ECHDC1, GATAD1, USP46-DT, ENSG00000271200, ENSG00000171483, VPS72, SCARNA3, TRBV20-1, ARFGAP2,
MATN1-AS1, AC009120.2, CEBPA, PSMA3, TNFRSF10A-DT, ARHGAP19, HOXB8, GFM1, HAUS2, GZMH, ENSG00000179362, AL139288.1, ENSG00000213160, PPIL3, MT-TA, MT3, MTIF3, DCK, MIR4258, TGFB1, PWWP2A, OAZ2, FUBP1, SATB1, ZP3,
NCOA2, ENSG00000272933, NMRAL1, KIFBP, SNORD49A, CCDC169-SOHLH2, RNF126, HNRNPD, AP001269.4, AC090826.2, TMED7, GTPBP3, ENSG00000261717, SKIL, PELP1-DT, SUGT1P4-STRA6LP-CCDC180, LRRC37A11P, MAK, ATP23, PGM3, ENSG00000261575, FBXO2, AC068205.2, ENSG00000235008, SULT6B1,
OST4, DELE1, ENSG00000265794, WDR18, ARHGAP22, ZNF184, ENSG00000223797, LMF2, ENSG00000228903, DNAJC2, EDC3, TMEM216, PSMC5, E2F3, MIR6089, LRP4, RPL11, ENSG00000223725, ANGPTL4, UBE3C, PIF1, KIFC3, FBXO34-AS1, RNVU1-6, ZNF814,
ZBTB44, DDX19B, FGFBP2, ENSG00000279157, GHET1, ENSG00000279840, AL117332.1, NDUFB6, CPB2-AS1, PRANCR, ENSG00000266774, FGF5, ENSG00000272677, COMMD8, COA4, FAHD2B, DLL4, CCAR2, UBXN6, RASGRP1, FBXO10, HELLS, PDHB, DNAAF10, THAP12P5,
ELP2, SDHAF4, AL512506.1, ENSG00000271002, TXK, CAPZA1, PRRC2B, SWAP70, RNU1-38P, HMGB3P16, PAFAH1B3, TAF1D, AC100778.3, ZZEF1, EXOSC7, SNRPG, EFNA4, INTS1, ARMC10, LINC01317, ENSG00000170919, ENSG00000186184, CEP43, ARMC1, SNPH,
CWF19L2, ENSG00000271538, TRAJ30, ZFP62, LARS2, MEF2C, PLXNA3, CLPTM1, TTC9C, VPS35L, ADAM29, SNRNP27, MIA3, AC012313.7, H2AC14, NPM3, CCDC142, COQ6, MIR615, UNC45B, ENSG00000222438, PRICKLE3, SRA1, ATP6V0CP3, TXNL4B,
TMEM121, ESS2, NGRN, TMEM50A, RNVU1-2A, NEAT1, SLC1A3, DPM3, ENSG00000226510, PMS2P3, DCLRE1B, AL450992.1, ZDHHC6, ENSG00000258633, TMEM218, AC097641.2, RHBDD3, EDEM2, ENSG00000270024, MSMP, SLC43A3, SMPD1, PDCD1, ZC4H2, SLC66A2,
EWSR1, CCDC150P1, AL121944.1, ZNF236-DT, CSH2, RGS9, ENSG00000228855, DNAAF1, LOC100128770, ETNK1-DT, CYTH2, SNHG31, TYW1, SNHG16, POLD3, RNU6-770P, MRPL49, MESD, ENSG00000197912, RSBN1L, RNU6-907P, CCDC24, ITGA3, HHIP-AS1, COX7A2L,
FHL3, RUVBL1, GTF2A1, RPL31P51, PPCS, FARP1, UBL7-DT, LINC02453, MSI2, MAGOHB, VCPIP1, SLC39A13-AS1, SNHG3, KATNBL1, ENSG00000265818, AKAP9, RNU6-1262P, IL17RD, RB1CC1, LAMTOR4, AC103591.3, AC009163.7, TMEM221, ENSG00000111671, ADAM22,
ANKRD55-AS1, TOM1, ENSG00000176882, VMA21, CCT6B, CEPT1, TMEM258, AC090912.1, RNF207, SSUH2, GAPDHP49, PIP5K1B, SLC9D1, MED24, GPR137, DNAH17, FBXL8, CXCL3, RIC8A, ZNF691-DT, ACAA2, TATDN3, USPL1, TTLL12, ENSG00000261333,
CSDE1, LOC124900285, AATBC, ZNF280D, AC092431.1, FBF1, SLC7A8, GFOD2, ZC3H7B, AL049796.1, AHCYL2, HYKK, CCDC71, TMPRSS9, AL121845.4, HLA-DRA, LOC100420680, ZNF410, NDUFB9, TMEM170B, SDHAP1, IL5RA, PPP2R2D, TNK2, SNRNP48,
EXO1, DRD2, SLC6A6, RELB, MBTPS1, H3-3B, GACAT2, VMA22, ENSG00000232080, ENSG00000277460, ENSG00000272525, BRPF1, OCIAD2, LENG1, EIF3H, CSF3, PUM2, EIF2B5, LINC02506, TMEM203, AC005537.1, SLC6A14, DOCK9, NCOA7, ZNF530,
ZNF182, AC087500.2, SUCO, STARD5, ENSG00000224897, RPS25P7, CISD1, TOGARAM1, BBX, ADD1, EXTL3, LINC01535, MIR193B, RGS5, MRPL57, NFYA, SHKBP1, UBFD1, ATXN7L3P1, JADE1, AC021785.1, FSIP2, LOC105274304, AC024610.2, CLEC4D,
NRSN2, ARHGAP27, EGLN2, SPECC1, EPB41L1, FANK1, LINC01126, STRN, PIK3C3, DNAJC21, EXO5, NEK10, IRF2, RRP1, NUB1, MIR191, MAD1L1, PDE4DIPP6, CCL5, ADAM18, VRK1, GOLGA8A, EPM2A-DT, ESYT1, RFXANK,
DDX11L10, GAR1, ADAM15, LSM14B, DDOST, IMPA1, ABCB9, MAFF, PHOSPHO1, EOGT, ENSG00000151611, AF213884.3, HDHD2, BSN-DT, ABI1, RN7SL41P, CEBPG, PLEK, BCL6, TYW2, NDOR1, TUBGCP2, BLTP3B, ORMDL1, LINC01227,
NADK2, RERG, TMEM184C, ENSG00000281501, RAB11A, ENO4, LINC02614, TYSND1, PRMT1, AC002310.2, COXFA4, KIR3DX1, LSM7, SYPL2, AC007950.2, CD151, DLGAP5, SUPT7L, ENSG00000267604, TXNDC12, BICD2, PDHX, TLCD1, SCFD1, TMEM184B,
GJA3, MAFB, LOC101928008, ARTN, LARP4, MIR6781, NUGGC, CENPQ, SRPK2, LCT-AS1, LCN15, MALL, C1orf198, CSTF3-DT, LPCAT1, ENSG00000237854, CYSTM1, AC078814.1, TBCA, CNOT4, FKBP4, RAB29, ODAD4, ENSG00000279764, STPG3-AS1,
STX2, ENSG00000178882, LINC02777, MMP9, MCAM, FBXL13, SEC61B, AL109614.1, EXOC5, FANCA, STOX1, KDM5B, PCNX1, BLTP2, ACER3, VEZF1, CBX2, MIR152, CTLA4, LEKR1, SCMH1-DT, RPGRIP1L, GRM1, RPS13, ARHGEF38,
AC020922.4, ELAPOR2, SF3B5, LINC01376, M6PR, ENSG00000231169, DSTYK, SPRED3, ADAMTS6, AGAP2, RARS1, TAF1C, APOBEC3C, NUP155, DPP6, LOC101927572, AL132801.1, XRN1, CAMK1D, USP3-AS1, ENSG00000253677, IFT52, RNU6-554P, GKAP1, PSMD14-DT,
TMBIM6, LOC124902108, GCN1, ZC3HAV1, PHTF2, PPM1N, GGN, AC231533.1, BRIP1, CORO6, SNX32, HNRNPK, WNT2B, NR2F1-AS1, ZNF276, NFKBID, PKIG, SNRPE, CYP1B1, RNU6-643P, FOXJ1, RABL2A, PITPNM2, SLC67A1, OSBPL6,
STAR, LDHA, ALDH1A2, GDPD1, GATD1, CPEB2-DT, MBD1, ENSG00000175779, FBXO9, SAXO4, ERN1, ANKRD44, PEDS1, SART3, SMARCE1, THOC2, RINT1, ENSG00000267179, TCAIM, TOP1MT, GDA, RAPGEF2, ARHGAP4, SLC26A6, AP5M1,
RND3, ANXA4, SHLD3, ENSG00000119812, ARHGAP6, MANEA-DT, FAHD2A, MTERF1, COQ4, GNG10, ENSG00000278952, CCDC134, ENSG00000261459, AC009133.4, GATD1-DT, LINS1, CDH22, SOCS3-DT, AC105105.1, MIR3680-1, REL, CGB7, NME4, POU2AF1, BET1,
TET3, SESN3, AC007250.1, ENSG00000242816, UBE2B, TMEM267, RN7SKP9, C9orf85, SLC49A4, PRXL2A, AL353801.3, POLM, IFT57, NONO, ENSG00000215154, LRCH1, ENSG00000281620, LINC01823, RHBDD2, ENSG00000259164, CXCR3, ISCA1, GPSM2, NUDT19, ENSG00000270332,
FOXRED2, NAGLU, ENSG00000275294, ADCK5, RNU6-653P, ABI3, ENSG00000203321, KIF20B, MOB1B, ST3GAL2, METTL3, LOC101928053, CEACAM1, AKT3, CAMSAP1, POLR3C, IGSF9, ZBTB11-AS1, ENSG00000240063, SPRING1, BX323046.1, ENSG00000279010, DRC9, WEE2P1, NUP50-DT,
SH2B3, DDX25, USF1, MT-TV, ENSG00000230299, ZNF566-AS1, SNORA37, THOC7, AC125257.2, MGAT3, NUDT21, SH3BP2, DHX9, HID1, ENSG00000262587, AL121985.1, HSPA4L, LIF-AS1, SFN, NPC2, MTF1, ENSG00000258230, INPP5A, BNIP3P32, HHLA2,
CLDN14, BCO2, TAF5L, DBF4, CSKMT, C3orf86P, CD101-AS1, ENSG00000260806, CDH18, ZBTB40, RGS3, IFNAR1, PRMT3, HDAC3, RTP4, UBE2E2, COL27A1, ZNF85, H2BC27P, HNRNPF, AC016831.1, TBC1D2B, CHST15, PIN1-DT, GHITM,
AC025262.1, IMP4, TEDC1, PAPSS2, RILP, FAM217B, EEA1, ENSG00000228175, ENSG00000248503, CCDC42, CHD8, TRMT6, SOX5, CBX4, OR2M7, CIMIP5, KLF11, GTF2IRD1, CMA1, LOC124900175, ENSG00000279663, CCAR1, MIR210HG, ENSG00000232104, DCAF6,
ARSL, NRXN3, BPNT1, LOC124906209, MTMR14, LRRC71, RN7SL344P, ITPRIP, COP1, CIDEB, TTC39B, RPL13P5, IGSF9B, LOC124900414, PHIP, KCTD6, CACHD1, DIMT1, GLE1, ENSG00000250309, SEPTIN5, CEP126, DENND2B, ENTPD4, CHMP6,
F2RL3, TMEM116, DUSP14, MTERF4, STARD3, F8A1, RAB6A, HMGB3P27, ENSG00000278896, GAN, SLC16A13, RRM2, CCDC150, PUS10, TFDP2, ENSG00000253882, ENSG00000215440, GYG1, SPRTN, SMAP1, CFAP97, AP3M1, UQCC1, C15orf40, ENDOG,
ATP5PFP4, ZNF121, DNMT3A, CBX5, CGB2, SMAD5, MYO5A, STX5, AC104365.3, TMEM205, MIR9-3HG, LONP1, LINGO1-AS3, CEP162, TIAL1, POLR2J2-UPK3BL1, PRKAR2A, ZNF692, ENSG00000228393, RORA, GORASP1, ARHGEF3-AS1, WDR13, ENSG00000276185, MPHOSPH6,
ARPP19, OTUD6B-AS1, FDPS, ENSG00000245281, ENSG00000260572, R3HDM4, CCDC83, ADAT1, IBA57, ENSG00000248537, NDUFS2, ENSG00000253603, UQCRQ, LRRC73, CISH, RAD23B, PTP4A1, ZNF571, ENSG00000247735, PSIP1, MIR548C, ARHGEF3, INO80B, CORO2A, TNFRSF13B,
MOV10, SUGCT, PKNOX1, APAF1, KATNIP, DLEU2, TAGAP, FABP5, ENSG00000214439, KLF10, INPP4B, PLXNC1, MIR3913-1, PCYOX1L, SNX20, ENSG00000233357, LINC01053, ARAP1, MCM3, IL17RA, RPL36AL, ENSG00000254762, RNF4, XTBD1, GLIS3

Factor: NFKB2 (nuclear factor kappa B subunit 2)
